# Temporal cortical atrophy

Organism: Homo sapiens
Source: Enrichr library DisGeNET
Set type: genes associated with a disease
Resource: https://www.disgenet.org

Genes (9):
MAPT, CHMP2B, PCDH19, GRN, TMEM106B, VCP, C9orf72, TREM2, PSEN1
